Organism: Homo sapiens
Source: Harmonizome dataset DrugBank Drug Targets
Set type: drug
Association: protein-drug associations by manual literature curation
Measurement: association by literature curation

Genes (1):
OXTR

Set: Carbetocin
Oxytocin in which the hydrogen on the phenolic hydroxy group is substituted by methyl, the amino group on the cysteine residue is substituted by hydrogen, and the sulfur of the cysteine residue is replaced by a methylene group. A synthetic carba-analogue of oxytocin, it is used to control bleeding after giving birth. Like oxytocin, it causes contraction of the uterus. (Chemical Entities of Biological Interest Ontology, CHEBI_59204)
Link: http://www.drugbank.ca/drugs/DB01282
